PMC5753157 F1
Homo sapiens, Enrichr library PFOCR Pathways 2023

Study: PMC5753157
Set type: genes read from a pathway figure of a published paper
Resource: https://pfocr.wikipathways.org/

Genes (10):
AHR CTLA4 GATA3 IFNG IL22 IL22B IL33 STAT3 STAT6 TH
